CAK-ERCC2 complex
Canis lupus familiaris, Gene Ontology annotations

A protein complex formed by the association of the cyclin-dependent protein kinase activating kinase (CAK) holoenzyme complex with ERCC2.

Identifier: GO:0070516
Synonyms: cyclin-dependent protein kinase activating kinase holoenzyme-ERCC2 complex
Parent terms: is a nuclear protein-containing complex
Aspect: cellular component
Evidence codes: IBA biological aspect of ancestor; IEA electronic annotation

Genes annotated directly (3):
- CDK7 (cyclin dependent kinase 7): part of, IEA
- CCNH (cyclin H): part of, IEA
- MNAT1 (MNAT1 component of CDK activating kinase): part of, IBA; IEA
